Organism: Homo sapiens
Source: Orphanet rare diseases and associated genes

Associated genes (1):
- DHODH (dihydroorotate dehydrogenase (quinone)): disease-causing germline mutation(s) (loss of function), PMID:19915526

Disease: Postaxial acrofacial dysostosis
A rare acrofacial dysostosis that is characterized by mandibular and malar hypoplasia, small and cup-shaped ears, lower lid ectropion, and symmetrical postaxial limb deficiencies with absence of the fifth digital rays and ulnar hypoplasia.
Identifier: ORPHA:246
Parent terms: is a Syndromic eyelid coloboma; is a Secondary ectropion; is a Acrofacial dysostosis; is a Branchial arch or oral-acral syndrome; is a Syndrome or malformation associated with head and neck malformations; is a Multiple congenital anomalies/dysmorphic syndrome without intellectual disability; is a Genetic multiple congenital anomalies/dysmorphic syndrome without intellectual disability; is a Genetic branchial arch or oral-acral syndrome; is a Genetic syndrome or malformation associated with head and neck malformations
